carotid artery diseases
Homo sapiens, Harmonizome dataset GAD Gene-Disease Associations

Set type: disease
Association: gene-disease associations curated from genetic association studies
Measurement: genetic association by data aggregation from genome-wide association and other genetic association studies

Genes (58):
- SLC39A2 (solute carrier family 39 member 2)
- DCBLD1 (discoidin, CUB and LCCL domain containing 1)
- ACE (angiotensin I converting enzyme)
- ADGRV1 (adhesion G protein-coupled receptor V1)
- FMN1 (formin 1)
- ST3GAL1 (ST3 beta-galactoside alpha-2,3-sialyltransferase 1)
- ALOX5AP (arachidonate 5-lipoxygenase activating protein)
- LPA (lipoprotein(a))
- ROBO2 (roundabout guidance receptor 2)
- RYR3 (ryanodine receptor 3)
- MTHFR (methylenetetrahydrofolate reductase)
- ALOX5 (arachidonate 5-lipoxygenase)
- APOB (apolipoprotein B)
- KCNH5 (potassium voltage-gated channel subfamily H member 5)
- MCPH1 (microcephalin 1)
- PCSK2 (proprotein convertase subtilisin/kexin type 2)
- FCGR2A (Fc gamma receptor IIa)
- GPD2 (glycerol-3-phosphate dehydrogenase 2)
- LTB4R2 (leukotriene B4 receptor 2)
- VEPH1 (ventricular zone expressed PH domain containing 1)
- PLG (plasminogen)
- APOE (apolipoprotein E)
- PAQR5 (progestin and adipoQ receptor family member 5)
- ABI2 (abl interactor 2)
- CNTNAP2 (contactin associated protein 2)
- CCDC171 (coiled-coil domain containing 171)
- MED6 (mediator complex subunit 6)
- CRP (C-reactive protein)
- CYSLTR1 (cysteinyl leukotriene receptor 1)
- LTC4S (leukotriene C4 synthase)
- BFSP1 (beaded filament structural protein 1)
- SGIP1 (SH3GL interacting endocytic adaptor 1)
- SHLD1 (shieldin complex subunit 1)
- PLXNA4 (plexin A4)
- LIG4 (DNA ligase 4)
- ALOX15 (arachidonate 15-lipoxygenase)
- VLDLR (very low density lipoprotein receptor)
- LTA4H (leukotriene A4 hydrolase)
- USO1 (USO1 vesicle transport factor)
- VPS41 (VPS41 subunit of HOPS complex)
- LRGUK (leucine rich repeats and guanylate kinase domain containing)
- PDE4B (phosphodiesterase 4B)
- TLR4 (toll like receptor 4)
- DNAH9 (dynein axonemal heavy chain 9)
- SEMA5A (semaphorin 5A)
- ZBTB20 (zinc finger and BTB domain containing 20)
- ACP6 (acid phosphatase 6, lysophosphatidic)
- CYSLTR2 (cysteinyl leukotriene receptor 2)
- CACNA2D3 (calcium voltage-gated channel auxiliary subunit alpha2delta 3)
- PCDH9 (protocadherin 9)
- GABRG1 (gamma-aminobutyric acid type A receptor subunit gamma1)
- LPAL2 (lipoprotein(a) like 2 (pseudogene))
- TRPM1 (transient receptor potential cation channel subfamily M member 1)
- GRM8 (glutamate metabotropic receptor 8)
- EFNA5 (ephrin A5)
- AP3B1 (adaptor related protein complex 3 subunit beta 1)
- OPN3 (opsin 3)
- ANO6 (anoctamin 6)
